Transcription factor: SMARCC1 (SWI/SNF related BAF chromatin remodeling complex subunit C1) (part 5 of 5)
Species: Homo sapiens
Database: TFLink, small- and large-scale evidence

Targets, continued:
SREBF2, SREK1, SREK1IP1, SRF, SRFBP1, SRGAP1, SRGAP2, SRGAP2B, SRGAP2C, SRGAP3, SRGN, SRI, SRM, SRMS, SRP14, SRP19, SRP54, SRP68, SRP72, SRP9, SRPK1, SRPK2, SRPRA, SRPRB, SRPX2,
SRR, SRRD, SRRM1, SRRM2, SRRM3, SRRM4, SRRM5, SRRT, SRSF1, SRSF10, SRSF11, SRSF12, SRSF2, SRSF3, SRSF4, SRSF5, SRSF6, SRSF7, SRSF8, SRSF9, SRXN1, SS18, SS18L1, SS18L2, SSB,
SSBP1, SSBP2, SSBP3, SSBP4, SSC4D, SSC5D, SSH1, SSH2, SSH3, SSMEM1, SSNA1, SSPN, SSR1, SSR2, SSR3, SSR4, SSRP1, SST, SSTR1, SSTR2, SSTR3, SSTR5, SSU72, SSUH2, SSX2IP,
ST13, ST18, ST20, ST3GAL1, ST3GAL2, ST3GAL3, ST3GAL4, ST3GAL5, ST3GAL6, ST6GAL1, ST6GAL2, ST6GALNAC1, ST6GALNAC2, ST6GALNAC3, ST6GALNAC4, ST6GALNAC6, ST7, ST7L, ST8SIA1, ST8SIA2, ST8SIA4, ST8SIA5, ST8SIA6, STAB1, STAC,
STAC2, STAG1, STAG2, STAG3, STAM, STAM2, STAMBP, STAMBPL1, STAP1, STAP2, STARD10, STARD13, STARD3, STARD3NL, STARD4, STARD5, STARD6, STARD7, STARD8, STARD9, STAT1, STAT2, STAT3, STAT4, STAT5A,
STAT5B, STAT6, STAU1, STAU2, STBD1, STC1, STC2, STEAP1, STEAP1B, STEAP2, STEAP3, STEAP4, STEEP1, STIL, STIM1, STIM2, STIMATE, STIMATE-MUSTN1, STING1, STIP1, STK10, STK11, STK11IP, STK16, STK17A,
STK17B, STK24, STK25, STK26, STK3, STK32A, STK32B, STK32C, STK33, STK35, STK36, STK38, STK38L, STK39, STK4, STK40, STKLD1, STMN1, STMN2, STMN3, STMN4, STMND1, STMP1, STN1, STOM,
STOML1, STOML2, STON1, STON2, STOX1, STOX2, STPG1, STPG2, STPG4, STRA6, STRADA, STRADB, STRAP, STRBP, STRC, STRIP1, STRIP2, STRN, STRN3, STRN4, STS, STT3A, STT3B, STUB1, STUM,
STX10, STX11, STX12, STX16, STX16-NPEPL1, STX17, STX18, STX19, STX1A, STX1B, STX2, STX3, STX4, STX5, STX6, STX7, STX8, STXBP1, STXBP2, STXBP3, STXBP4, STXBP5, STXBP5L, STXBP6, STYK1,
STYX, STYXL1, STYXL2, SUB1, SUCLA2, SUCLG1, SUCLG2, SUCNR1, SUCO, SUDS3, SUFU, SUGCT, SUGP1, SUGP2, SUGT1, SULF1, SULF2, SULT1A1, SULT1A2, SULT1B1, SULT1C2, SULT1C4, SULT1E1, SULT2B1, SULT4A1,
SULT6B1, SUMF1, SUMF2, SUMO1, SUMO2, SUMO3, SUN1, SUN2, SUN3, SUN5, SUOX, SUPT16H, SUPT20H, SUPT3H, SUPT4H1, SUPT5H, SUPT6H, SUPT7L, SUPV3L1, SURF1, SURF2, SURF4, SURF6, SUSD1, SUSD2,
SUSD3, SUSD4, SUSD5, SUSD6, SUV39H1, SUV39H2, SUZ12, SV2A, SV2B, SV2C, SVBP, SVEP1, SVIL, SVIP, SVOP, SVOPL, SWAP70, SWI5, SWSAP1, SWT1, SYAP1, SYBU, SYCE1, SYCE1L, SYCE2,
SYCE3, SYCP2, SYCP2L, SYDE1, SYDE2, SYF2, SYK, SYMPK, SYN1, SYN2, SYN3, SYNC, SYNCRIP, SYNDIG1L, SYNE1, SYNE2, SYNE4, SYNGAP1, SYNGR1, SYNGR2, SYNGR3, SYNGR4, SYNJ1, SYNJ2, SYNJ2BP,
SYNJ2BP-COX16, SYNM, SYNPO, SYNPO2, SYNPR, SYNRG, SYP, SYPL1, SYPL2, SYS1, SYS1-DBNDD2, SYT1, SYT11, SYT12, SYT14, SYT15, SYT17, SYT2, SYT3, SYT4, SYT5, SYT6, SYT7, SYT8, SYT9,
SYTL1, SYTL2, SYTL3, SYTL4, SYVN1, SZRD1, SZT2, TAB1, TAB2, TAB3, TAC1, TACC1, TACC2, TACC3, TACO1, TACR1, TACR2, TADA1, TADA2B, TADA3, TAF1, TAF10, TAF11, TAF12, TAF13,
TAF15, TAF1A, TAF1B, TAF1C, TAF1D, TAF2, TAF3, TAF4, TAF4B, TAF5, TAF5L, TAF6, TAF6L, TAF7, TAF8, TAF9, TAF9B, TAFA2, TAFA4, TAFA5, TAFAZZIN, TAGLN, TAGLN2, TAL1, TALDO1,
TAMALIN, TAMM41, TANC1, TANC2, TANGO2, TANGO6, TANK, TAOK1, TAOK2, TAOK3, TAP1, TAP2, TAPBP, TAPBPL, TAPT1, TARBP1, TARBP2, TARDBP, TARM1, TARS1, TARS2, TARS3, TAS1R1, TAS1R3, TAS2R14,
TAS2R39, TASL, TASOR, TASOR2, TASP1, TATDN1, TATDN2, TATDN3, TAX1BP1, TAX1BP3, TBATA, TBC1D1, TBC1D10A, TBC1D10B, TBC1D10C, TBC1D12, TBC1D13, TBC1D14, TBC1D15, TBC1D16, TBC1D17, TBC1D19, TBC1D2, TBC1D20, TBC1D22A,
TBC1D22B, TBC1D23, TBC1D24, TBC1D25, TBC1D26, TBC1D28, TBC1D2B, TBC1D30, TBC1D31, TBC1D32, TBC1D4, TBC1D5, TBC1D7, TBC1D8, TBC1D8B, TBC1D9, TBC1D9B, TBCA, TBCB, TBCC, TBCCD1, TBCD, TBCE, TBCEL, TBCK,
TBK1, TBKBP1, TBL1X, TBL1XR1, TBL2, TBL3, TBP, TBPL1, TBR1, TBX1, TBX10, TBX15, TBX18, TBX2, TBX20, TBX21, TBX3, TBX4, TBX6, TBXA2R, TBXAS1, TC2N, TCAF1, TCAF2, TCAF2C,
TCAIM, TCAP, TCEA1, TCEA2, TCEA3, TCEAL1, TCEAL3, TCEAL4, TCEAL9, TCEANC, TCEANC2, TCERG1, TCERG1L, TCF12, TCF15, TCF19, TCF20, TCF24, TCF25, TCF3, TCF4, TCF7, TCF7L1, TCF7L2, TCFL5,
TCHP, TCIM, TCIRG1, TCN1, TCOF1, TCP1, TCP11, TCP11L1, TCP11L2, TCTA, TCTN1, TCTN2, TCTN3, TDG, TDH, TDP1, TDP2, TDRD10, TDRD3, TDRD7, TDRD9, TDRKH, TDRP, TEAD1, TEAD2,
TEAD3, TEAD4, TEC, TECPR1, TECPR2, TECR, TECRL, TEDC1, TEDC2, TEF, TEFM, TEK, TEKT1, TEKT2, TEKT4, TEKT5, TEKTIP1, TELO2, TEN1, TENM2, TENM3, TENM4, TENT2, TENT4A, TENT4B,
TENT5A, TENT5B, TENT5C, TENT5D, TEP1, TEPSIN, TERF1, TERF2, TERF2IP, TERT, TES, TESC, TESK1, TESK2, TESMIN, TESPA1, TET1, TET2, TET3, TEX10, TEX11, TEX12, TEX14, TEX15, TEX19,
TEX2, TEX22, TEX261, TEX264, TEX30, TEX38, TEX46, TEX48, TEX53, TEX55, TEX56P, TEX9, TF, TFAM, TFAP2A, TFAP2C, TFAP4, TFB1M, TFB2M, TFCP2, TFCP2L1, TFDP1, TFDP2, TFE3, TFEB,
TFEC, TFF1, TFG, TFIP11, TFPI, TFPI2, TFPT, TFR2, TFRC, TG, TGDS, TGFA, TGFB1, TGFB2, TGFB3, TGFBI, TGFBR1, TGFBR2, TGFBR3, TGFBR3L, TGFBRAP1, TGIF1, TGIF2, TGIF2-RAB5IF, TGM2,
TGM4, TGM5, TGOLN2, TGS1, TH, THADA, THAP1, THAP10, THAP11, THAP12, THAP2, THAP3, THAP4, THAP5, THAP6, THAP7, THAP8, THAP9, THBD, THBS1, THBS2, THBS3, THBS4, THEM4, THEM6,
THEMIS, THEMIS2, THG1L, THNSL1, THNSL2, THOC1, THOC2, THOC3, THOC5, THOC6, THOC7, THOP1, THPO, THRA, THRAP3, THRB, THRSP, THSD1, THSD4, THSD7A, THSD7B, THSD8, THTPA, THUMPD1, THUMPD2,
THUMPD3, THY1, THYN1, TIA1, TIAL1, TIAM1, TIAM2, TICAM1, TICAM2, TICRR, TIE1, TIFA, TIFAB, TIGAR, TIGD1, TIGD2, TIGD3, TIGD4, TIGD5, TIGD6, TIGD7, TIGIT, TIMCC, TIMD4, TIMELESS,
TIMM10, TIMM10B, TIMM13, TIMM17A, TIMM17B, TIMM21, TIMM22, TIMM23, TIMM23B, TIMM29, TIMM44, TIMM50, TIMM8A, TIMM8B, TIMM9, TIMMDC1, TIMP1, TIMP2, TIMP3, TIMP4, TINAG, TINAGL1, TINCR, TINF2, TIPARP,
TIPE1, TIPE2, TIPE3, TIPIN, TIPRL, TIRAP, TJAP1, TJP1, TJP2, TJP3, TK1, TK2, TKFC, TKT, TLCD1, TLCD2, TLCD3A, TLCD3B, TLCD4, TLCD4-RWDD3, TLCD5, TLDC2, TLE1, TLE2, TLE3,
TLE4, TLE5, TLE6, TLK1, TLK2, TLL1, TLL2, TLN1, TLN2, TLNRD1, TLR1, TLR10, TLR3, TLR4, TLR5, TLR6, TLR8, TLR9, TLX2, TLX3, TM2D1, TM2D2, TM2D3, TM4SF1, TM4SF18,
TM4SF19, TM4SF4, TM4SF5, TM6SF1, TM6SF2, TM7SF2, TM7SF3, TM9SF1, TM9SF2, TM9SF3, TM9SF4, TMA16, TMA7, TMBIM1, TMBIM4, TMBIM6, TMC1, TMC4, TMC5, TMC6, TMC7, TMC8, TMCC1, TMCC2, TMCC3,
TMCO1, TMCO2, TMCO4, TMCO5A, TMCO6, TMED1, TMED10, TMED2, TMED3, TMED4, TMED5, TMED7, TMED8, TMED9, TMEFF1, TMEFF2, TMEM100, TMEM101, TMEM102, TMEM105, TMEM106A, TMEM106B, TMEM106C, TMEM107, TMEM108,
TMEM109, TMEM11, TMEM114, TMEM115, TMEM116, TMEM117, TMEM120A, TMEM120B, TMEM121, TMEM121B, TMEM123, TMEM126A, TMEM126B, TMEM127, TMEM128, TMEM129, TMEM130, TMEM131, TMEM131L, TMEM132A, TMEM132B, TMEM132C, TMEM132E, TMEM134, TMEM135,
TMEM138, TMEM139, TMEM140, TMEM141, TMEM143, TMEM144, TMEM145, TMEM147, TMEM14A, TMEM14B, TMEM14C, TMEM14EP, TMEM150A, TMEM150B, TMEM150C, TMEM151A, TMEM151B, TMEM154, TMEM156, TMEM158, TMEM160, TMEM161A, TMEM161B, TMEM164, TMEM165,
TMEM167A, TMEM167B, TMEM168, TMEM169, TMEM17, TMEM170A, TMEM170B, TMEM175, TMEM177, TMEM178A, TMEM178B, TMEM179, TMEM179B, TMEM18, TMEM181, TMEM182, TMEM183A, TMEM184A, TMEM184B, TMEM184C, TMEM185A, TMEM185B, TMEM186, TMEM187, TMEM190,
TMEM191B, TMEM191C, TMEM192, TMEM196, TMEM198, TMEM200A, TMEM200B, TMEM201, TMEM202, TMEM203, TMEM205, TMEM207, TMEM208, TMEM209, TMEM212, TMEM214, TMEM216, TMEM217, TMEM218, TMEM219, TMEM220, TMEM221, TMEM222, TMEM223, TMEM229A,
TMEM229B, TMEM230, TMEM231, TMEM232, TMEM234, TMEM237, TMEM238, TMEM239, TMEM240, TMEM242, TMEM243, TMEM245, TMEM247, TMEM248, TMEM25, TMEM250, TMEM253, TMEM254, TMEM255B, TMEM256, TMEM256-PLSCR3, TMEM258, TMEM259, TMEM26, TMEM260,
TMEM263, TMEM266, TMEM267, TMEM268, TMEM272, TMEM273, TMEM33, TMEM35A, TMEM35B, TMEM37, TMEM38A, TMEM38B, TMEM39A, TMEM39B, TMEM40, TMEM41A, TMEM41B, TMEM42, TMEM43, TMEM44, TMEM45A, TMEM47, TMEM50A, TMEM50B, TMEM51,
TMEM52, TMEM52B, TMEM53, TMEM54, TMEM59, TMEM59L, TMEM60, TMEM62, TMEM63A, TMEM63B, TMEM63C, TMEM64, TMEM65, TMEM67, TMEM68, TMEM69, TMEM70, TMEM71, TMEM72, TMEM74, TMEM74B, TMEM78, TMEM79, TMEM80, TMEM82,
TMEM86A, TMEM87A, TMEM87B, TMEM8B, TMEM9, TMEM91, TMEM92, TMEM94, TMEM95, TMEM97, TMEM98, TMEM9B, TMF1, TMIE, TMIGD3, TMLHE, TMOD1, TMOD2, TMOD3, TMPO, TMPPE, TMPRSS11A, TMPRSS11F, TMPRSS15, TMPRSS3,
TMPRSS4, TMPRSS9, TMSB10, TMSB15A, TMSB15B, TMSB4X, TMT1A, TMT1B, TMTC1, TMTC2, TMTC3, TMTC4, TMUB1, TMUB2, TMX1, TMX2, TMX3, TMX4, TNC, TNF, TNFAIP1, TNFAIP2, TNFAIP3, TNFAIP6, TNFAIP8,
TNFRSF10A, TNFRSF10B, TNFRSF10C, TNFRSF10D, TNFRSF11A, TNFRSF11B, TNFRSF12A, TNFRSF14, TNFRSF18, TNFRSF19, TNFRSF1A, TNFRSF1B, TNFRSF21, TNFRSF25, TNFRSF8, TNFRSF9, TNFSF10, TNFSF11, TNFSF12, TNFSF13, TNFSF13B, TNFSF14, TNFSF18, TNFSF4, TNFSF9,
TNIK, TNIP1, TNIP2, TNIP3, TNK1, TNK2, TNKS, TNKS2, TNNC1, TNNC2, TNNI2, TNNI3, TNNI3K, TNNT1, TNNT2, TNNT3, TNP1, TNPO1, TNPO2, TNPO3, TNRC18, TNRC6A, TNRC6B, TNRC6C, TNS1,
TNS2, TNS3, TNS4, TNXB, TOB1, TOB2, TOE1, TOGARAM1, TOGARAM2, TOLLIP, TOM1, TOM1L1, TOM1L2, TOMM20, TOMM20L, TOMM22, TOMM34, TOMM40, TOMM40L, TOMM5, TOMM6, TOMM7, TOMM70, TONSL, TOP1,
TOP1MT, TOP2A, TOP2B, TOP3A, TOP3B, TOP6BL, TOPBP1, TOPORS, TOR1A, TOR1AIP1, TOR1AIP2, TOR1B, TOR2A, TOR3A, TOR4A, TOX, TOX2, TOX3, TOX4, TP53, TP53AIP1, TP53BP1, TP53BP2, TP53I11, TP53I13,
TP53I3, TP53INP1, TP53INP2, TP53RK, TP53TG5, TP63, TP73, TPBG, TPBGL, TPCN1, TPCN2, TPD52, TPD52L1, TPD52L2, TPGS1, TPGS2, TPH2, TPI1, TPK1, TPM1, TPM2, TPM3, TPM4, TPMT, TPP1,
TPP2, TPPP, TPPP2, TPPP3, TPR, TPRA1, TPRG1, TPRG1L, TPRKB, TPRN, TPRX1, TPSG1, TPST1, TPST2, TPT1, TPTE, TPTE2, TPX2, TRA2A, TRA2B, TRABD, TRABD2A, TRABD2B, TRAC, TRADD,
TRAF1, TRAF2, TRAF3, TRAF3IP2, TRAF3IP3, TRAF4, TRAF5, TRAF6, TRAF7, TRAFD1, TRAIP, TRAJ10, TRAJ18, TRAJ19, TRAJ20, TRAJ21, TRAJ23, TRAJ24, TRAJ29, TRAJ3, TRAJ31, TRAJ35, TRAJ37, TRAJ38, TRAJ39,
TRAJ4, TRAJ40, TRAJ41, TRAJ42, TRAJ43, TRAJ44, TRAJ45, TRAJ46, TRAJ47, TRAJ48, TRAJ5, TRAJ50, TRAJ52, TRAJ53, TRAJ54, TRAJ56, TRAJ57, TRAJ59, TRAJ6, TRAJ61, TRAJ7, TRAK1, TRAK2, TRAM1, TRAM2,
TRANK1, TRAP1, TRAPPC1, TRAPPC10, TRAPPC11, TRAPPC12, TRAPPC13, TRAPPC14, TRAPPC2, TRAPPC2B, TRAPPC2L, TRAPPC3, TRAPPC3L, TRAPPC4, TRAPPC5, TRAPPC6A, TRAPPC6B, TRAPPC8, TRAPPC9, TRAV10, TRAV12-2, TRAV13-1, TRAV13-2, TRAV16, TRAV18,
TRAV2, TRAV21, TRAV25, TRAV26-1, TRAV29DV5, TRAV3, TRAV30, TRAV36DV7, TRAV38-1, TRAV39, TRAV40, TRAV41, TRAV5, TRAV8-1, TRAV8-2, TRAV8-3, TRAV8-4, TRAV8-6, TRAV9-2, TRBV12-4, TRBV13, TRBV14, TRBV20-1, TRBV30, TRDC,
TRDMT1, TRDN, TRDV1, TRDV2, TRDV3, TREM1, TREML4, TRERF1, TREX1, TREX2, TRGJP1, TRGJP2, TRGV1, TRGV2, TRGV3, TRGV4, TRGV5, TRGV8, TRGV9, TRHDE, TRHR, TRIAP1, TRIB1, TRIB2, TRIB3,
TRIL, TRIM11, TRIM13, TRIM14, TRIM15, TRIM16, TRIM16L, TRIM2, TRIM21, TRIM22, TRIM23, TRIM24, TRIM25, TRIM26, TRIM27, TRIM28, TRIM29, TRIM3, TRIM31, TRIM32, TRIM33, TRIM34, TRIM35, TRIM36, TRIM37,
TRIM38, TRIM39, TRIM4, TRIM40, TRIM41, TRIM44, TRIM45, TRIM46, TRIM47, TRIM5, TRIM50, TRIM52, TRIM54, TRIM55, TRIM56, TRIM58, TRIM59, TRIM6, TRIM6-TRIM34, TRIM62, TRIM65, TRIM66, TRIM67, TRIM68, TRIM69,
TRIM7, TRIM71, TRIM72, TRIM8, TRIM9, TRIO, TRIOBP, TRIP10, TRIP11, TRIP12, TRIP13, TRIP4, TRIP6, TRIQK, TRIR, TRIT1, TRMO, TRMT1, TRMT10A, TRMT10B, TRMT10C, TRMT11, TRMT112, TRMT13, TRMT1L,
TRMT2A, TRMT2B, TRMT44, TRMT5, TRMT6, TRMT61A, TRMT61B, TRMT9B, TRMU, TRNAU1AP, TRNP1, TRNT1, TROAP, TRPA1, TRPC1, TRPC4, TRPC4AP, TRPC6, TRPC7, TRPM1, TRPM2, TRPM4, TRPM6, TRPM7, TRPM8,
TRPS1, TRPT1, TRPV2, TRPV3, TRPV4, TRRAP, TRUB1, TRUB2, TSACC, TSC1, TSC2, TSC22D1, TSC22D2, TSC22D3, TSC22D4, TSEN15, TSEN2, TSEN34, TSEN54, TSFM, TSG101, TSGA10, TSHR, TSHZ1, TSHZ2,
TSHZ3, TSKU, TSLIG1, TSLIG2, TSLIG3A, TSLIG3B, TSLIG3C, TSLP, TSN, TSNARE1, TSNAX, TSNAX-DISC1, TSNAXIP1, TSPAN1, TSPAN10, TSPAN12, TSPAN13, TSPAN14, TSPAN15, TSPAN16, TSPAN17, TSPAN18, TSPAN19, TSPAN2, TSPAN3,
TSPAN31, TSPAN32, TSPAN33, TSPAN4, TSPAN5, TSPAN6, TSPAN7, TSPAN9, TSPO, TSPO2, TSPOAP1, TSPYL1, TSPYL2, TSPYL4, TSPYL5, TSR1, TSR2, TSR3, TSSC4, TSSK3, TSSK6, TST, TSTD1, TSTD2, TSTD3P,
TTBK1, TTBK2, TTC1, TTC12, TTC13, TTC14, TTC16, TTC17, TTC19, TTC21A, TTC21B, TTC22, TTC23, TTC23L, TTC24, TTC27, TTC28, TTC29, TTC3, TTC31, TTC32, TTC33, TTC34, TTC38, TTC39A,
TTC39B, TTC39C, TTC4, TTC5, TTC6, TTC7A, TTC7B, TTC8, TTC9, TTC9B, TTC9C, TTF1, TTF2, TTI1, TTI2, TTK, TTL, TTLL1, TTLL10, TTLL11, TTLL12, TTLL13, TTLL3, TTLL4, TTLL5,
TTLL6, TTLL7, TTLL9, TTN, TTPA, TTPAL, TTYH1, TTYH2, TTYH3, TUB, TUBA1A, TUBA1B, TUBA1C, TUBA4A, TUBA4B, TUBA8, TUBB, TUBB2A, TUBB2B, TUBB3, TUBB4A, TUBB4B, TUBB6, TUBB8, TUBD1,
TUBE1, TUBG1, TUBG2, TUBGCP2, TUBGCP3, TUBGCP4, TUBGCP5, TUBGCP6, TUFM, TUFT1, TULP2, TULP3, TULP4, TUNAR, TUSC1, TUSC2, TUSC3, TUT1, TUT4, TUT7, TVP23A, TVP23B, TVP23C, TWF1, TWF2,
TWIST1, TWIST2, TWNK, TWSG1, TXK, TXLNA, TXLNB, TXLNG, TXN, TXN2, TXNDC11, TXNDC12, TXNDC15, TXNDC16, TXNDC17, TXNDC5, TXNDC8, TXNDC9, TXNIP, TXNL1, TXNL4A, TXNL4B, TXNRD1, TXNRD2, TXNRD3,
TYK2, TYMP, TYMS, TYR, TYRO3, TYROBP, TYRP1, TYSND1, TYW1, TYW1B, TYW2, TYW3, TYW5, TZMP1, U2AF1L4, U2AF2, U2SURP, UACA, UAP1, UAP1L1, UBA1, UBA2, UBA3, UBA5, UBA52,
UBA6, UBA7, UBAC1, UBAC2, UBALD1, UBALD2, UBAP1, UBAP1L, UBAP2, UBAP2L, UBASH3B, UBB, UBC, UBE2A, UBE2B, UBE2C, UBE2D1, UBE2D2, UBE2D3, UBE2D4, UBE2E1, UBE2E2, UBE2E3, UBE2F, UBE2F-SCLY,
UBE2G1, UBE2G2, UBE2H, UBE2I, UBE2J1, UBE2J2, UBE2K, UBE2L3, UBE2L5, UBE2L6, UBE2M, UBE2N, UBE2O, UBE2Q1, UBE2Q2, UBE2Q2P16, UBE2QL1, UBE2R2, UBE2S, UBE2T, UBE2U, UBE2V1, UBE2V2, UBE2W, UBE2Z,
UBE3A, UBE3B, UBE3C, UBE3D, UBE4A, UBE4B, UBFD1, UBIAD1, UBL3, UBL4A, UBL5, UBL7, UBLCP1, UBN1, UBN2, UBOX5, UBP1, UBQLN1, UBQLN2, UBQLN4, UBR1, UBR2, UBR3, UBR4, UBR5,
UBR7, UBTD1, UBTD2, UBTF, UBXN1, UBXN10, UBXN11, UBXN2A, UBXN2B, UBXN4, UBXN6, UBXN7, UBXN8, UCHL1, UCHL3, UCHL5, UCK1, UCK2, UCKL1, UCN, UCN2, UCP2, UEVLD, UFC1, UFD1,
UFL1, UFM1, UFSP1, UFSP2, UGCG, UGDH, UGGT1, UGGT2, UGP2, UGT1A6, UGT1A9, UGT2A3, UGT2B7, UGT3A2, UGT8, UHMK1, UHRF1, UHRF2, UIMC1, ULBP1, ULBP2, ULBP3, ULK1, ULK2, ULK3,
ULK4, UMAD1, UMODL1, UMPS, UNC119, UNC119B, UNC13A, UNC13B, UNC13D, UNC45A, UNC50, UNC5A, UNC5B, UNC5C, UNC5CL, UNC5D, UNC79, UNC80, UNC93B1, UNCX, UNG, UNK, UNKL, UPF1, UPF2,
UPF3A, UPF3B, UPK2, UPK3B, UPK3BL1, UPP1, UPP2, UPRT, UQCC1, UQCC2, UQCC3, UQCC4, UQCC5, UQCC6, UQCR10, UQCR11, UQCRB, UQCRC1, UQCRC2, UQCRFS1, UQCRH, UQCRHL, UQCRQ, URAD, URB1,
URB2, URGCP, URGCP-MRPS24, URI1, URM1, UROD, UROS, USB1, USE1, USF1, USF2, USF3, USH1C, USH1G, USHBP1, USO1, USP1, USP10, USP11, USP12, USP13, USP14, USP15, USP16, USP17L24,
USP18, USP19, USP2, USP20, USP21, USP22, USP24, USP25, USP27X, USP28, USP3, USP30, USP31, USP32, USP33, USP34, USP35, USP36, USP37, USP38, USP39, USP4, USP40, USP41P, USP42,
USP43, USP44, USP45, USP46, USP47, USP48, USP49, USP5, USP51, USP53, USP54, USP6NL, USP7, USP8, USP9X, USPL1, UST, UTF1, UTP11, UTP14A, UTP15, UTP18, UTP20, UTP23, UTP25,
UTP3, UTP4, UTP6, UTRN, UTS2, UTS2B, UTY, UVRAG, UVSSA, UXS1, UXT, VAC14, VAMP1, VAMP2, VAMP3, VAMP4, VAMP5, VAMP7, VAMP8, VANGL1, VANGL2, VAPA, VAPB, VARS1, VARS2,
VASH1, VASH2, VASN, VASP, VAT1, VAT1L, VAV1, VAV2, VAV3, VAX1, VAX2, VCAM1, VCAN, VCF1, VCF2, VCL, VCP, VCPIP1, VCPKMT, VDAC1, VDAC2, VDAC3, VDR, VEGFA, VEGFB,
VEGFC, VEGFD, VEPH1, VEZF1, VEZT, VGF, VGLL2, VGLL3, VGLL4, VHL, VILL, VIM, VIP, VIPAS39, VIPR1, VIPR2, VIRMA, VIT, VKORC1, VKORC1L1, VLDLR, VMA12, VMA21, VMA22, VMAC,
VMO1, VMP1, VNN2, VNN3P, VOPP1, VPREB3, VPS11, VPS13A, VPS13B, VPS13C, VPS13D, VPS16, VPS18, VPS25, VPS26A, VPS26B, VPS26C, VPS28, VPS29, VPS33A, VPS33B, VPS35, VPS35L, VPS36, VPS37A,
VPS37B, VPS37C, VPS37D, VPS39, VPS41, VPS45, VPS4A, VPS4B, VPS50, VPS51, VPS52, VPS53, VPS54, VPS72, VPS8, VPS9D1, VRK1, VRK2, VRK3, VRTN, VSIG1, VSIG10, VSIG10L, VSIG8, VSIR,
VSNL1, VSTM2A, VSTM2L, VSTM4, VTA1, VTCN1, VTI1A, VTI1B, VTN, VWA1, VWA2, VWA3B, VWA5A, VWA5B1, VWA5B2, VWA7, VWA8, VWC2L, VWCE, VWDE, VWF, VXN, WAC, WAPL, WARS1,
WARS2, WAS, WASF1, WASF2, WASF3, WASHC2A, WASHC2C, WASHC3, WASHC4, WASHC5, WASL, WBP1, WBP11, WBP1L, WBP2, WBP2NL, WBP4, WDCP, WDFY1, WDFY2, WDFY3, WDFY4, WDHD1, WDPCP, WDR1,
WDR11, WDR12, WDR13, WDR17, WDR18, WDR19, WDR20, WDR24, WDR25, WDR26, WDR27, WDR3, WDR31, WDR33, WDR35, WDR36, WDR37, WDR38, WDR4, WDR41, WDR43, WDR44, WDR45, WDR45B, WDR46,
WDR47, WDR48, WDR5, WDR53, WDR54, WDR55, WDR59, WDR5B, WDR6, WDR62, WDR64, WDR7, WDR70, WDR73, WDR74, WDR75, WDR76, WDR77, WDR81, WDR82, WDR83, WDR83OS, WDR86, WDR87, WDR89,
WDR90, WDR91, WDR93, WDR97, WDSUB1, WDTC1, WEE1, WFDC10A, WFDC10B, WFDC13, WFDC3, WFIKKN1, WFS1, WHAMM, WHR1, WHRN, WIF1, WIPF1, WIPF2, WIPF3, WIPI1, WIPI2, WIZ, WLS, WNK1,
WNK2, WNK3, WNK4, WNT1, WNT10A, WNT10B, WNT11, WNT2B, WNT3A, WNT4, WNT5A, WNT5B, WNT6, WNT7A, WNT7B, WNT9A, WNT9B, WRAP53, WRAP73, WRN, WRNIP1, WSB1, WSB2, WSCD1, WSCD2,
WT1, WTAP, WTIP, WWC1, WWC2, WWC3, WWOX, WWP1, WWP2, WWTR1, XAB2, XAF1, XBP1, XDH, XIAP, XIRP1, XIRP2, XK, XKR4, XKR5, XKR6, XKR7, XKR9, XKRX, XPA,
XPC, XPNPEP1, XPNPEP2, XPNPEP3, XPO1, XPO4, XPO5, XPO6, XPO7, XPOT, XPR1, XRCC1, XRCC2, XRCC3, XRCC4, XRCC5, XRCC6, XRN1, XRN2, XRRA1, XTBD1, XXYLT1, XYLB, XYLT1, XYLT2,
YAE1, YAF2, YAP1, YARS1, YARS2, YBEY, YBX1, YBX2, YBX3, YDJC, YEATS2, YEATS4, YES1, YIF1A, YIF1B, YIPF1, YIPF2, YIPF3, YIPF4, YIPF5, YIPF6, YIPF7, YJU2, YJU2B, YKT6,
YLPM1, YME1L1, YOD1, YPEL1, YPEL2, YPEL3, YPEL4, YPEL5, YRDC, YTHDC1, YTHDC2, YTHDF1, YTHDF2, YTHDF3, YWHAB, YWHAE, YWHAG, YWHAH, YWHAQ, YWHAZ, YY1, YY1AP1, ZAR1, ZAR1L, ZBBX,
ZBED1, ZBED10P, ZBED11, ZBED3, ZBED4, ZBED5, ZBED6, ZBED8, ZBED8L, ZBP1, ZBTB1, ZBTB10, ZBTB11, ZBTB12, ZBTB14, ZBTB16, ZBTB17, ZBTB18, ZBTB2, ZBTB20, ZBTB21, ZBTB22, ZBTB24, ZBTB25, ZBTB26,
ZBTB3, ZBTB32, ZBTB33, ZBTB34, ZBTB35, ZBTB37, ZBTB38, ZBTB39, ZBTB4, ZBTB40, ZBTB41, ZBTB42, ZBTB43, ZBTB44, ZBTB45, ZBTB46, ZBTB47, ZBTB48, ZBTB49, ZBTB5, ZBTB6, ZBTB7A, ZBTB7B, ZBTB7C, ZBTB8A,
ZBTB8B, ZBTB9, ZC2HC1A, ZC2HC1C, ZC3H10, ZC3H11A, ZC3H11D, ZC3H12A, ZC3H12B, ZC3H12C, ZC3H12D, ZC3H13, ZC3H14, ZC3H15, ZC3H18, ZC3H3, ZC3H4, ZC3H6, ZC3H7A, ZC3H7B, ZC3H8, ZC3HAV1, ZC3HAV1L, ZC3HC1, ZC4H2,
ZCCHC10, ZCCHC12, ZCCHC14, ZCCHC17, ZCCHC18, ZCCHC2, ZCCHC24, ZCCHC4, ZCCHC7, ZCCHC8, ZCCHC9, ZCRB1, ZCWPW1, ZCWPW2, ZDBF2, ZDHHC1, ZDHHC11, ZDHHC12, ZDHHC13, ZDHHC14, ZDHHC15, ZDHHC16, ZDHHC17, ZDHHC18, ZDHHC2,
ZDHHC20, ZDHHC21, ZDHHC22, ZDHHC23, ZDHHC24, ZDHHC3, ZDHHC4, ZDHHC5, ZDHHC6, ZDHHC7, ZDHHC8, ZDHHC9, ZEB1, ZEB2, ZER1, ZFAND1, ZFAND2A, ZFAND2B, ZFAND3, ZFAND4, ZFAND5, ZFAND6, ZFAT, ZFC3H1, ZFHX2,
ZFHX3, ZFHX4, ZFP1, ZFP14, ZFP2, ZFP28, ZFP30, ZFP36, ZFP36L1, ZFP36L2, ZFP37, ZFP41, ZFP42, ZFP57, ZFP62, ZFP64, ZFP69, ZFP69B, ZFP82, ZFP90, ZFP91, ZFP91-CNTF, ZFPL1, ZFPM1, ZFPM2,
ZFR, ZFTA, ZFTRAF1, ZFX, ZFY, ZFYVE1, ZFYVE16, ZFYVE19, ZFYVE21, ZFYVE26, ZFYVE27, ZFYVE28, ZFYVE9, ZGLP1, ZGPAT, ZGRF1, ZHX1, ZHX1-C8orf76, ZHX2, ZHX3, ZIC1, ZIC2, ZIC3, ZIC4, ZIM2,
ZKSCAN1, ZKSCAN2, ZKSCAN3, ZKSCAN4, ZKSCAN5, ZKSCAN7, ZKSCAN8, ZMAT1, ZMAT2, ZMAT3, ZMAT4, ZMAT5, ZMIZ1, ZMIZ2, ZMPSTE24, ZMYM1, ZMYM2, ZMYM3, ZMYM4, ZMYM5, ZMYM6, ZMYND10, ZMYND11, ZMYND12, ZMYND15,
ZMYND19, ZMYND8, ZNF10, ZNF100, ZNF101, ZNF106, ZNF107, ZNF112, ZNF114, ZNF117, ZNF12, ZNF121, ZNF124, ZNF133, ZNF134, ZNF135, ZNF136, ZNF138, ZNF14, ZNF140, ZNF141, ZNF142, ZNF143, ZNF146, ZNF148,
ZNF154, ZNF155, ZNF16, ZNF160, ZNF165, ZNF169, ZNF17, ZNF174, ZNF175, ZNF177, ZNF18, ZNF180, ZNF181, ZNF182, ZNF184, ZNF185, ZNF189, ZNF19, ZNF195, ZNF197, ZNF2, ZNF20, ZNF200, ZNF202, ZNF205,
ZNF207, ZNF211, ZNF212, ZNF213, ZNF214, ZNF215, ZNF217, ZNF219, ZNF221, ZNF222, ZNF223, ZNF224, ZNF225, ZNF226, ZNF227, ZNF229, ZNF23, ZNF230, ZNF232, ZNF233, ZNF234, ZNF235, ZNF236, ZNF239, ZNF24,
ZNF248, ZNF25, ZNF250, ZNF251, ZNF253, ZNF254, ZNF256, ZNF26, ZNF260, ZNF263, ZNF264, ZNF266, ZNF267, ZNF268, ZNF273, ZNF274, ZNF275, ZNF276, ZNF277, ZNF28, ZNF280A, ZNF280B, ZNF280C, ZNF280D, ZNF281,
ZNF282, ZNF283, ZNF284, ZNF285, ZNF286A, ZNF286B, ZNF287, ZNF292, ZNF296, ZNF3, ZNF30, ZNF300, ZNF302, ZNF304, ZNF316, ZNF317, ZNF318, ZNF319, ZNF32, ZNF320, ZNF321P, ZNF322, ZNF324, ZNF324B, ZNF326,
ZNF329, ZNF331, ZNF333, ZNF334, ZNF335, ZNF337, ZNF33A, ZNF33B, ZNF34, ZNF341, ZNF343, ZNF345, ZNF346, ZNF347, ZNF35, ZNF350, ZNF354A, ZNF354B, ZNF354C, ZNF358, ZNF362, ZNF365, ZNF366, ZNF367, ZNF37A,
ZNF382, ZNF383, ZNF384, ZNF385A, ZNF385B, ZNF385C, ZNF385D, ZNF391, ZNF394, ZNF395, ZNF396, ZNF397, ZNF398, ZNF404, ZNF407, ZNF408, ZNF41, ZNF410, ZNF414, ZNF415, ZNF416, ZNF417, ZNF418, ZNF419, ZNF420,
ZNF423, ZNF425, ZNF426, ZNF428, ZNF429, ZNF43, ZNF430, ZNF431, ZNF432, ZNF433, ZNF436, ZNF438, ZNF44, ZNF440, ZNF441, ZNF442, ZNF443, ZNF444, ZNF445, ZNF446, ZNF449, ZNF45, ZNF451, ZNF460, ZNF461,
ZNF462, ZNF467, ZNF468, ZNF470, ZNF471, ZNF473, ZNF474, ZNF48, ZNF480, ZNF483, ZNF484, ZNF485, ZNF486, ZNF487, ZNF488, ZNF490, ZNF491, ZNF492, ZNF493, ZNF496, ZNF497, ZNF500, ZNF502, ZNF503, ZNF506,
ZNF507, ZNF510, ZNF511, ZNF511-PRAP1, ZNF512, ZNF512B, ZNF513, ZNF514, ZNF516, ZNF517, ZNF518A, ZNF518B, ZNF519, ZNF521, ZNF524, ZNF525, ZNF526, ZNF527, ZNF528, ZNF529, ZNF530, ZNF532, ZNF536, ZNF540, ZNF541,
ZNF543, ZNF544, ZNF546, ZNF547, ZNF548, ZNF549, ZNF550, ZNF551, ZNF552, ZNF554, ZNF555, ZNF556, ZNF557, ZNF558, ZNF559, ZNF561, ZNF562, ZNF563, ZNF564, ZNF565, ZNF566, ZNF567, ZNF568, ZNF569, ZNF57,
ZNF570, ZNF571, ZNF572, ZNF573, ZNF574, ZNF575, ZNF576, ZNF577, ZNF578, ZNF579, ZNF580, ZNF581, ZNF582, ZNF583, ZNF584, ZNF585A, ZNF585B, ZNF586, ZNF587, ZNF587B, ZNF589, ZNF592, ZNF593, ZNF594, ZNF596,
ZNF597, ZNF598, ZNF599, ZNF600, ZNF605, ZNF606, ZNF607, ZNF608, ZNF609, ZNF610, ZNF611, ZNF613, ZNF614, ZNF615, ZNF616, ZNF618, ZNF619, ZNF620, ZNF621, ZNF622, ZNF623, ZNF624, ZNF625, ZNF625-ZNF20, ZNF626,
ZNF627, ZNF628, ZNF629, ZNF630, ZNF638, ZNF639, ZNF641, ZNF644, ZNF646, ZNF649, ZNF652, ZNF653, ZNF654, ZNF655, ZNF658, ZNF66, ZNF664, ZNF665, ZNF667, ZNF668, ZNF669, ZNF670, ZNF670-ZNF695, ZNF671, ZNF672,
ZNF674, ZNF675, ZNF677, ZNF678, ZNF680, ZNF681, ZNF682, ZNF684, ZNF687, ZNF688, ZNF689, ZNF69, ZNF691, ZNF692, ZNF695, ZNF696, ZNF697, ZNF699, ZNF7, ZNF70, ZNF700, ZNF701, ZNF703, ZNF704, ZNF705A,
ZNF705EP, ZNF706, ZNF707, ZNF708, ZNF709, ZNF71, ZNF710, ZNF711, ZNF713, ZNF714, ZNF717, ZNF718, ZNF721, ZNF724, ZNF726, ZNF727, ZNF730, ZNF732, ZNF736, ZNF737, ZNF738, ZNF74, ZNF740, ZNF746, ZNF747,
ZNF749, ZNF75A, ZNF75D, ZNF76, ZNF761, ZNF763, ZNF764, ZNF765, ZNF766, ZNF768, ZNF77, ZNF770, ZNF771, ZNF772, ZNF773, ZNF774, ZNF775, ZNF776, ZNF777, ZNF778, ZNF780A, ZNF780B, ZNF781, ZNF782, ZNF783,
ZNF784, ZNF785, ZNF786, ZNF787, ZNF788P, ZNF789, ZNF79, ZNF790, ZNF791, ZNF792, ZNF793, ZNF799, ZNF8, ZNF800, ZNF804A, ZNF805, ZNF808, ZNF81, ZNF813, ZNF814, ZNF816, ZNF821, ZNF823, ZNF827, ZNF829,
ZNF83, ZNF830, ZNF835, ZNF836, ZNF837, ZNF839, ZNF84, ZNF841, ZNF843, ZNF844, ZNF845, ZNF846, ZNF85, ZNF850, ZNF852, ZNF860, ZNF862, ZNF865, ZNF875, ZNF878, ZNF879, ZNF880, ZNF888, ZNF891, ZNF90,
ZNF91, ZNF92, ZNF93, ZNF98, ZNFX1, ZNG1B, ZNG1C, ZNG1E, ZNHIT1, ZNHIT2, ZNHIT3, ZNHIT6, ZNRD2, ZNRF1, ZNRF2, ZNRF3, ZP3, ZPBP, ZPR1, ZRANB2, ZRANB3, ZRSR2, ZSCAN1, ZSCAN10, ZSCAN12,
ZSCAN16, ZSCAN18, ZSCAN2, ZSCAN20, ZSCAN21, ZSCAN22, ZSCAN23, ZSCAN25, ZSCAN26, ZSCAN29, ZSCAN30, ZSCAN31, ZSCAN32, ZSCAN5A, ZSCAN9, ZSWIM1, ZSWIM2, ZSWIM3, ZSWIM4, ZSWIM5, ZSWIM6, ZSWIM7, ZSWIM8, ZSWIM9, ZUP1,
ZW10, ZWILCH, ZWINT, ZXDA, ZXDB, ZXDC, ZYG11A, ZYG11B, ZYX, ZZEF1, ZZZ3
